Organism: Schizosaccharomyces pombe
Source: Gene Ontology annotations
Aspect: biological process
Evidence codes: IDA direct assay

Genes annotated directly (1):
- sut1: involved in, IDA PMID:11136464

GO term: sucrose import across plasma membrane
The directed movement of sucrose from outside of a cell, across the plasma membrane and into the cytosol.
Identifier: GO:0106082
Parent terms: is a carbohydrate import across plasma membrane; is a sucrose transmembrane transport
